Organism: Pseudomonas aeruginosa PAO1
Source: Gene Ontology annotations
Aspect: molecular function
Evidence codes: IBA biological aspect of ancestor; IDA direct assay; IEA electronic annotation

Genes annotated directly (2):
- PA2449 (transcriptional regulator): enables, IDA PMID:27303730
- PA5484 (two-component sensor): enables, IDA PMID:23024348

Genes annotated directly: enables, IEA (10):
PA0608 PA0006 fbp cca PA2067 PA3818 phoA PA3172 PA0065 aceK

Genes annotated directly: enables, IBA (8):
apaH, PA0172, PA0810, PA1280, PA1831, PA3087, PA3886, tpbA

Further genes annotated to more specific terms (37):
- aruS
- cheY (chemotaxis protein CheY)
- cheZ
- cysQ (3'(2'),5'-bisphosphate nucleotidase CysQ)
- fliN (flagellar motor switch protein FliN)
- gacS (sensor/response regulator hybrid protein)
- mtnC
- PA0190
- PA0335 (hypothetical protein)
- PA0688
- PA1089 (hypothetical protein)
- PA1143 (hypothetical protein)
- PA1616 (hypothetical protein)
- PA1769 (phosphoenolpyruvate synthase regulatory protein)
- PA1782 (serine/threonine-protein kinase)
- PA1785 (hypothetical protein)
- PA1878 (hypothetical protein)
- PA2803 (hypothetical protein)
- PA2974 (hydrolase)
- PA3462 (sensor/response regulator hybrid protein)
- PA4458 (hypothetical protein)
- PA4960
- PA5177 (hydrolase)
- PA5364 (two-component response regulator)
- PA5547 (hypothetical protein)
- pchP
- pgpA (phosphatidylglycerophosphatase A)
- phnX (phosphonoacetaldehyde hydrolase)
- phoR (two-component sensor PhoR)
- pppA
- ptpA
- retS (sensor histidine kinase MifS)
- rocS1 (two-component sensor)
- rppH
- stp1
- surE (5'-nucleotidase SurE)
- thrH

GO term: phosphatase activity
Catalysis of the hydrolysis of a phosphoric monoester, releasing a phosphate.
Identifier: GO:0016791
Synonyms: phosphoric monoester hydrolase activity
Parent terms: is a phosphoric ester hydrolase activity
Child terms with annotated genes: acid phosphatase activity (1); alkaline phosphatase activity (2); histidinol-phosphatase activity (2); polynucleotide 5'-phosphatase activity (1); phosphoprotein phosphatase activity (19); nucleotidase activity (4); phosphatidylglycerophosphatase activity (1); phosphoglycolate phosphatase activity (6); 3-deoxy-manno-octulosonate-8-phosphatase activity (1); carbohydrate phosphatase activity (2); D-glycero-beta-D-manno-heptose 1,7-bisphosphate 7-phosphatase activity (1); L-phosphoserine phosphatase activity (4); 2-hydroxy-3-keto-5-methylthiopentenyl-1-phosphate phosphatase activity (1); acireductone synthase activity (1); phosphocholine phosphatase activity (1); phosphoethanolamine phosphatase activity (1); inositol phosphate phosphatase activity (1)
